Organism: Rattus norvegicus
Source: Rat Genome Database disease ontology annotations
Evidence codes: ISO sequence orthology

Genes annotated directly (1):
- Brf1 (BRF1 general transcription factor IIIB subunit): ISO from OMIM; ISO from ClinVar PMID:25561519

Disease: cerebellofaciodental syndrome
A syndrome that is characterized by delayed development, intellectual disability, abnormal facial and dental findings, and cerebellar hypoplasia and that has material basis in homozygous or compound heterozygous mutation in the BRF1 gene on chromosome 14q32.
Identifier: DOID:0080898
Synonyms: BRF1-RELATED CONDITION; cerebellar-facial-dental syndrome; CFDS
Parent terms: is a autosomal recessive disease; is a cerebellar ataxia; is a intellectual disability; is a tooth disease; is a syndrome; is a Facies; is a Developmental Disabilities
